Organism: Homo sapiens
Source: Alliance of Genome Resources disease annotations
Evidence codes: IAGP association of genotype and phenotype

Associated genes (1):
- FLNC (filamin C): implicated, IAGP

Disease: hypertrophic cardiomyopathy 26
A familial hypertrophic cardiomyopathy that has material basis in heterozygous mutation in the FLNC gene on chromosome 7q32.
Identifier: DOID:0110327
Synonyms: CMH26; familial hypertrophic cardiomyopathy 26
Parent terms: is a familial hypertrophic cardiomyopathy; is a restrictive cardiomyopathy
